# tRNA (guanosine(9)-N1)-methyltransferase activity

Organism: Xenopus laevis
Source: Gene Ontology annotations
Aspect: molecular function
Evidence codes: IEA electronic annotation

Catalysis of the reaction: guanosine9 in tRNA + S-adenosyl-L-methionine = H+ + N1-methylguanosine9 in tRNA + S-adenosyl-L-homocysteine.

Genes annotated directly: enables, IEA (4):
- trmt10a.L (tRNA methyltransferase 10A L homeolog)
- trmt10b.S (tRNA methyltransferase 10B S homeolog)
- trmt10c.L (tRNA methyltransferase 10C, mitochondrial RNase P subunit L homeolog)
- trmt10c.S (tRNA methyltransferase 10C, mitochondrial RNase P subunit S homeolog)

Identifier: GO:0052905
Synonyms: tRNA (guanine(9)-N(1))-methyltransferase activity; tRNA (guanosine(9)-N(1))-methyltransferase activity; tRNA (guanosine(9)-N1-)-methyltransferase activity
Parent terms: is a tRNA (guanine) methyltransferase activity
